# GOBP_NEGATIVE_REGULATION_OF_CELL_SUBSTRATE_ADHESION

Organism: Homo sapiens
Source: MSigDB 2026.2.Hs, GO biological process

negative regulation of cell-substrate adhesion

Members (66):
- ACER2 (alkaline ceramidase 2)
- ACTN4 (actinin alpha 4)
- ACVRL1 (activin A receptor like type 1)
- ADAM15 (ADAM metallopeptidase domain 15)
- AJAP1 (adherens junctions associated protein 1)
- AP1AR (adaptor related protein complex 1 associated regulatory protein)
- APOD (apolipoprotein D)
- ARHGAP6 (Rho GTPase activating protein 6)
- CAPN2 (calpain 2)
- CASK (calcium/calmodulin dependent serine protein kinase)
- CDKN2A (cyclin dependent kinase inhibitor 2A)
- CLASP2 (cytoplasmic linker associated protein 2)
- CORO1C (coronin 1C)
- CORO2B (coronin 2B)
- CUL5 (cullin 5)
- CX3CL1 (C-X3-C motif chemokine ligand 1)
- DLC1 (DLC1 Rho GTPase activating protein)
- DMTN (dematin actin binding protein)
- DUSP22 (dual specificity phosphatase 22)
- EFNA5 (ephrin A5)
- FAM107A (family with sequence similarity 107 member A)
- FBLN1 (fibulin 1)
- FZD4 (frizzled class receptor 4)
- FZD7 (frizzled class receptor 7)
- GBP1 (guanylate binding protein 1)
- GCNT2 (glucosaminyl (N-acetyl) transferase 2 (I blood group))
- GDPD2 (glycerophosphodiester phosphodiesterase domain containing 2)
- HOXA7 (homeobox A7)
- ITGB1BP1 (integrin subunit beta 1 binding protein 1)
- JAG1 (jagged canonical Notch ligand 1)
- KANK1 (KN motif and ankyrin repeat domains 1)
- MAP4K4 (mitogen-activated protein kinase kinase kinase kinase 4)
- MELTF (melanotransferrin)
- MIR183 (microRNA 183)
- MIR192 (microRNA 192)
- MIR29C (microRNA 29c)
- MIR503 (microRNA 503)
- MIR92A1 (microRNA 92a-1)
- MIR939 (microRNA 939)
- MMP12 (matrix metallopeptidase 12)
- MMP14 (matrix metallopeptidase 14)
- MYOC (myocilin)
- NEXMIF (neurite extension and migration factor)
- NF2 (NF2, moesin-ezrin-radixin like (MERLIN) tumor suppressor)
- NOTCH1 (notch receptor 1)
- PHLDB2 (pleckstrin homology like domain family B member 2)
- PLET1 (placenta expressed transcript 1)
- PLG (plasminogen)
- POSTN (periostin)
- PTEN (phosphatase and tensin homolog)
- PTPN1 (protein tyrosine phosphatase non-receptor type 1)
- PTPRO (protein tyrosine phosphatase receptor type O)
- RAB40C (RAB40C, member RAS oncogene family)
- RASA1 (RAS p21 protein activator 1)
- RCC2 (regulator of chromosome condensation 2)
- RHOA (ras homolog family member A)
- RNF7 (ring finger protein 7)
- SEMA3E (semaphorin 3E)
- SERPINE1 (serpin family E member 1)
- SPOCK1 (SPARC (osteonectin), cwcv and kazal like domains proteoglycan 1)
- SPRY4 (sprouty RTK signaling antagonist 4)
- SRC (SRC proto-oncogene, non-receptor tyrosine kinase)
- TACSTD2 (tumor associated calcium signal transducer 2)
- TBCD (tubulin folding cofactor D)
- THBS1 (thrombospondin 1)
- WNT1 (Wnt family member 1)

Exact source: GO:0010812
